2-C-methyl-D-erythritol 4-phosphate cytidylyltransferase activity
Escherichia coli K-12, Gene Ontology annotations

Catalysis of the reaction: 2-C-methyl-D-erythritol 4-phosphate + CTP = 4-CDP-2-C-methyl-D-erythritol + diphosphate.

Identifier: GO:0050518
Synonyms: 4-diphosphocytidyl-2C-methyl-D-erythritol synthase activity; CTP:2-C-methyl-D-erythritol 4-phosphate cytidylyltransferase activity; MEP cytidylyltransferase activity
Parent terms: is a cytidylyltransferase activity
Aspect: molecular function
Evidence codes: IBA biological aspect of ancestor; IDA direct assay; IEA electronic annotation

Genes annotated directly (1):
- ispD (2-C-methyl-D-erythritol 4-phosphate cytidylyltransferase): enables, IDA PMID:15379557; IEA; IBA
